# gait disturbance

Organism: Homo sapiens
Source: Harmonizome dataset HPO Gene-Disease Associations
Set type: phenotype
Association: gene-phenotype associations by mapping disease genes to disease phenotypes
Measurement: association by data aggregation

The term gait disturbance can refer to any disruption of the ability to walk. In general, this can refer to neurological diseases but also fractures or other sources of pain that is triggered upon walking. However, in the current context gait disturbance refers to difficulty walking on the basis of a neurological or muscular disease. (Human Phenotype Ontology, HP_0001288)

Genes (392):
ELOVL4, OFD1, EIF2B4, KIF1B, EIF2B5, FLNA, FIG4, PABPN1, SIGMAR1, LIMK1, GOSR2, CANT1, BBS7, GBA1, CDKL5, LAMP2, TOR1A, SPTBN2, KIF1C, NOTCH3, FA2H, MRE11, KCND3, BBS10, GLRB,
DYM, PIGL, MYH7, SACS, DEAF1, CEP290, MYOT, ELP1, PRPS1, LMNA, NOG, BBS9, BBS12, CYP2U1, APP, ATCAY, TRIM32, KBTBD13, HSD17B10, COMP, IL17RD, SLC6A8, HSPB1, RUBCN, PTH1R,
TBP, KIF7, CHMP2B, SBF1, PLEKHG5, POMGNT1, B9D1, HSPG2, SCARB2, TTC8, TTN, IFT27, TRPV4, GTF2IRD1, PROK2, POC1A, FKTN, SLC25A19, PLP1, BAZ1B, IL23R, SLC6A5, L1CAM, MEF2C, NTNG1,
OPHN1, FKRP, SPRY4, EPM2A, PMS2, TUBB4A, SLC39A13, MTRR, WDR11, ALS2, PMP22, COL9A2, GCH1, TCTN3, TGFB1, MATN3, TPI1, MARS2, HSD17B4, FUS, MLH1, CHRNG, PRX, TMEM237, NEU1,
TDP1, SH3TC2, GABRD, TTPA, ANO10, WWOX, TK2, CLCN2, DCAF8, AP4B1, MECP2, PNPLA2, TRIM2, CEP41, DKK1, CTNS, HDAC8, ELOVL5, SOX10, ELN, FMR1, LRAT, FBXO38, PCNA, MGAT2,
TPP1, PDP1, PRKCG, OPA3, CSPP1, VAMP1, COASY, SLC19A3, PANK2, GAN, TAFAZZIN, COL9A1, RPGRIP1L, CC2D2A, COL9A3, TACR3, BBS4, AIFM1, UBA1, PDE6D, HLA-B, MSH2, SPG7, GJA1, KCNC3,
KCNAB2, MFN2, PRNP, RAB7A, FGF8, ZMPSTE24, CAV1, AP1S2, MTM1, TCTN1, PNPLA6, ALPL, KMT2A, CASK, PDHX, LMNB1, IKBKG, BIN1, EIF2AK3, SCN4A, SMS, ATP1A3, ACTA1, SGCA, CYP27B1,
DNAJB2, DPM3, PROKR2, NDRG1, SLC34A3, SPART, MMADHC, WDR81, RFC2, LZTFL1, CCN6, ZNF469, TCTN2, CSF1R, DOK7, TBL2, WDPCP, GBE1, GCDH, EIF2B3, FBXO7, HTRA1, DNA2, MTFMT, RRM2B,
TCF4, SMARCAL1, STAT4, COL10A1, CLIP2, MCOLN1, PRICKLE2, PDE8B, NSMF, TMEM67, VCP, SLC16A2, VDR, TMEM216, BBS1, ZFP90, FHL1, ATXN10, ADAR, GTF2I, UBE3A, FTL, BBS5, B4GALNT1, TREM2,
NRXN1, SBDS, CA8, C19orf12, RNF170, NOD2, PRKN, VPS13A, SUCLG1, HESX1, GPHN, WNT1, TIA1, EIF2B2, GLRA1, SIL1, FGF14, CYP2R1, DUSP6, PRDM16, LRP5, TCAP, FLVCR1, AHI1, EMD,
CAPN3, DNAJC6, ATP7A, MPZ, CFL2, SYNJ1, CCT5, SHANK3, FEZF1, FGD4, CLN3, B3GALNT2, MAPT, HS6ST1, DLD, FKBP10, BBS2, TFG, MKS1, FLRT3, LYST, BEAN1, HK1, FLII, DNAJB6,
FGF17, NOP56, KISS1R, MSH6, PDK3, NPHP1, AR, TYROBP, SLC20A2, GMPPA, CUL4B, RAI1, BICD2, HSPB3, ATM, DYNC1H1, MTHFR, TGM6, FOXG1, IL10, GLB1, GDAP1, ARL6, PLOD1, STUB1,
AP4S1, NEFL, MAMLD1, HERC2, INPP5E, TPM2, MTR, MEFV, DMD, MKKS, ERCC8, C4A, AFG3L2, TWNK, TLR4, GJB1, ASAH1, SPG11, GNE, SGCD, CHD7, PSEN1, SETX, HYCC1, FLNC,
SBF2, EIF2B1, FGFR1, SLC17A5, MTRFR, SKI, RPS6KA3, ANOS1, DDHD1, NHLRC1, PSAP, CHST3, NF2, ACAN, MMP2, CREBBP, TECPR2, VHL, SPG21, DCTN1, ADSL, CPLANE1, ATP8A2, SLC5A7, GMPPB,
POMT2, GNB4, NKX2-1, SUCLA2, PDYN, LARGE1, EGR2, ACOX1, ITPR1, PRKRA, COL2A1, NOL3, IL12RB2, WNT3A, CAMTA1, ADGRG1, ERLIN2, PLA2G6, POMT1, PRDM5, ARL13B, SLC9A6, SEMA3A, NEB, GFPT1,
ZBTB20, KDM5C, VLDLR, FXN, EEF2, SATB2, CHKB, ERBB4, MAN2B1, PGAP3, VPS37A, APTX, TH, MMP13, POLG, MAFB, ARSA

Link: http://compbio.charite.de/hpoweb/showterm?id=HP:0001288
